Disease: cleft lip
Species: Caenorhabditis elegans
Database: Alliance of Genome Resources disease annotations
Description: An orofacial cleft that is characterized by a congenital defect in the upper lip where the maxillary prominence fails to merge with the merged medial nasal prominences.
Identifier: DOID:9296
Synonyms: cheiloschisis; Cleft Lips; Cleft lip with or without cleft palate; complete unilateral cleft lip; Harelip; hare lip
Parent terms: is a orofacial cleft; is a Mouth Abnormalities; is a lip disease
Child terms with annotated genes: Van der Woude syndrome (1); EEC syndrome (1); Peters plus syndrome (1); orofacial cleft 11 (1); uveal coloboma-cleft lip and palate-intellectual disability (1); cleft palate, cardiac defects, and intellectual disability (1); Larsen syndrome (1); BILATERAL CLEFT LIP (1)
Evidence codes: IEA electronic annotation

Associated genes (11):
- hmg-6 (HMG box domain-containing protein): implicated via orthology, IEA based on TOX3 (Hsa)
- folt-1 (Folate transporter 1): implicated via orthology, IEA based on SLC19A1 (Hsa)
- mthf-1 (putative methylenetetrahydrofolate reductase (NADPH)): implicated via orthology, IEA based on MTHFR (Hsa)
- let-756 (Protein let-756): implicated via orthology, IEA based on FGF1 (Hsa)
- rol-1 (Nematode cuticle collagen N-terminal domain-containing protein): implicated via orthology, IEA based on COL21A1 (Hsa)
- egl-15 (Myoblast growth factor receptor egl-15;receptor protein-tyrosine kinase): implicated via orthology, IEA based on FGFR1 (Hsa)
- K07E3.4 (formate--tetrahydrofolate ligase): implicated via orthology, IEA based on MTHFD1 (Hsa)
- vab-15 (Homeobox protein vab-15): implicated via orthology, IEA based on MSX1 (Hsa)
- col-104 (Nematode cuticle collagen N-terminal domain-containing protein): implicated via orthology, IEA based on COL21A1 (Hsa)
- sdn-1 (Syndecan;putative syndecan): implicated via orthology, IEA based on SDC2 (Hsa)
- dbl-1 (Protein dbl-1): implicated via orthology, IEA based on BMP4 (Hsa)

Further genes annotated to more specific terms (7):
- unc-62 (Homeobox protein unc-62)
- yap-1 (Yes-associated protein homolog 1)
- fln-1 (Calponin-homology (CH) domain-containing protein;FiLamiN (actin binding protein) homolog)
- spv-1 (F-BAR domain-containing protein;Spermathecal Physiology Variant)
- jac-1 (Fibronectin type-III domain-containing protein;Juxtamembrane domain-associated catenin)
- grh-1 (GRHL1/CP2 C-terminal domain-containing protein;Grainyhead-like protein 1 homolog;Grh/CP2 DB domain-containing protein)
- ZC250.2 (N-acetylgalactosaminide beta-1,3-galactosyltransferase)
